Relations of Homo sapiens POMT1 in MSigDB transcription factor motif sets, through Pathway Commons

POMT1 has its expression controlled by MYB; NRF1.